# HP_BILATERAL_RENAL_HYPOPLASIA

Organism: Homo sapiens
Source: MSigDB 2026.2.Hs, Human Phenotype Ontology

Bilateral renal hypoplasia. Two sided hypoplasia of the kidney. [HPO_CONTRIBUTOR:Eurenomics_fschaefer]

Members (7):
- CENPF (centromere protein F)
- KDM6A (lysine demethylase 6A)
- KMT2D (lysine methyltransferase 2D)
- NSD2 (nuclear receptor binding SET domain protein 2)
- PUF60 (poly(U) binding splicing factor 60)
- SIX5 (SIX homeobox 5)
- ZNF699 (zinc finger protein 699)

Exact source: HP:0012584
